Organism: Mus musculus
Source: Gene Ontology annotations
Aspect: biological process
Evidence codes: IBA biological aspect of ancestor; IDA direct assay; IEA electronic annotation; IGI genetic interaction; IMP mutant phenotype; ISO sequence orthology

Genes annotated directly (26):
- Asxl2 (ASXL transcriptional regulator 2): acts upstream of or within, IMP (positively regulates osteoclast differentiation) PMID:21490954
- Ca2 (carbonic anhydrase 2): involved in, ISO; IEA
- Ccl3 (C-C motif chemokine ligand 3): involved in, ISO; IEA
- Coro1c (coronin, actin binding protein 1C): involved in, IMP PMID:35743062
- Creb1 (cAMP responsive element binding protein 1): acts upstream of or within, IDA (positively regulates osteoclast differentiation) PMID:23395171
- Csf1 (colony stimulating factor 1 (macrophage)): acts upstream of or within, IDA PMID:15657444; IGI with Tnfsf11 (positively regulates osteoclast differentiation) PMID:17053831; IGI with Tnfsf11 PMID:21048959; IMP (positively regulates osteoclast differentiation) PMID:9215625 | involved in, IEA; ISO
- Dlk1 (delta like non-canonical Notch ligand 1): involved in, ISO (positively regulates osteoclast differentiation)
- Eeig1 (estrogen-induced osteoclastogenesis regulator 1): involved in, IMP PMID:23478294; IMP PMID:32741026
- Fos (Fos proto-oncogene, AP-1 transcription factor subunit): acts upstream of or within, IDA (positively regulates osteoclast differentiation) PMID:23395171
- Gnas (GNAS complex locus): acts upstream of or within, IMP PMID:15797856
- Il20 (interleukin 20): acts upstream of or within, IMP (positively regulates osteoclast differentiation) PMID:21844205
- Klf10 (Kruppel-like transcription factor 10): acts upstream of or within, IMP PMID:15657444
- Nedd9 (neural precursor cell expressed, developmentally down-regulated gene 9): involved in, IMP PMID:27336669
- Notch2 (notch 2): involved in, IDA PMID:18710934
- Ocstamp (osteoclast stimulatory transmembrane protein): involved in, IDA PMID:18064667
- Pou4f1 (POU domain, class 4, transcription factor 1): involved in, IMP PMID:17668438
- Pou4f2 (POU domain, class 4, transcription factor 2): involved in, IMP PMID:17668438
- Ppargc1b (peroxisome proliferative activated receptor, gamma, coactivator 1 beta): involved in, IMP PMID:19252502
- Ppp3ca (protein phosphatase 3, catalytic subunit, alpha isoform): involved in, IMP PMID:16968888
- Rab44 (RAB44, member RAS oncogene family): involved in, IMP (has input GDP(3-); has input Coro1c) PMID:35743062
- Rptor (regulatory associated protein of MTOR, complex 1): involved in, IMP PMID:27879318
- Tm4sf19 (transmembrane 4 L six family member 19): involved in, IMP PMID:38016540; IEA; ISO
- Tmem64 (transmembrane protein 64): acts upstream of or within, IMP (positively regulates osteoclast differentiation) PMID:23395171 | involved in, IBA
- Tnfrsf11a (tumor necrosis factor receptor superfamily, member 11a, NFKB activator): involved in, IMP PMID:23478294
- Tnfsf11 (tumor necrosis factor (ligand) superfamily, member 11): acts upstream of or within, IDA PMID:15657444; IDA (positively regulates osteoclast differentiation) PMID:15724149; IGI with Csf1 (positively regulates osteoclast differentiation) PMID:17053831; IGI with Csf1 PMID:21048959; 2 more | involved in, IMP PMID:23478294; IBA; ISO; IEA
- Trem2 (triggering receptor expressed on myeloid cells 2): involved in, IMP PMID:16418779

Genes annotated directly: involved in, ISO (7):
Ccl5, Ccl9, Ccr1, Ccr1l1, Csf1r, Gsk3b, Ifng

Genes annotated directly: involved in, IEA; ISO (5):
- Il12b (interleukin 12b)
- Il17a (interleukin 17A)
- Il23a (interleukin 23, alpha subunit p19)
- Tnf (tumor necrosis factor)
- Traf6 (TNF receptor-associated factor 6)

Further genes annotated to more specific terms (4):
Gpr68, Ninj1, Slc9b2, Tyrobp

GO term: positive regulation of osteoclast differentiation
Any process that activates or increases the frequency, rate or extent of osteoclast differentiation.
Identifier: GO:0045672
Synonyms: up regulation of osteoclast differentiation; up-regulation of osteoclast differentiation; upregulation of osteoclast differentiation
Parent terms: is a positive regulation of myeloid leukocyte differentiation; is a regulation of osteoclast differentiation
Regulates: positively regulates osteoclast differentiation
Child terms with annotated genes: positive regulation of osteoclast development (5)
